Organism: Homo sapiens
Source: MSigDB 2026.2.Hs, GO biological process

Members (92):
- MET (MET proto-oncogene, receptor tyrosine kinase)
- UCP2 (uncoupling protein 2)
- UGT1A10 (UDP glucuronosyltransferase family 1 member A10)
- ATF2 (activating transcription factor 2)
- DBP (D-box binding PAR bZIP transcription factor)
- COBL (cordon-bleu WH2 repeat protein)
- PCK2 (phosphoenolpyruvate carboxykinase 2, mitochondrial)
- RAP1A (RAP1A, member of RAS oncogene family)
- CEBPB (CCAAT enhancer binding protein beta)
- IHH (Indian hedgehog signaling molecule)
- PKD2 (polycystin 2, transient receptor potential cation channel)
- PCNA (proliferating cell nuclear antigen)
- IL6 (interleukin 6)
- WNT4 (Wnt family member 4)
- HMGCS2 (3-hydroxy-3-methylglutaryl-CoA synthase 2)
- TGFB1 (transforming growth factor beta 1)
- SRSF5 (serine and arginine rich splicing factor 5)
- PCK1 (phosphoenolpyruvate carboxykinase 1)
- CPS1 (carbamoyl-phosphate synthase 1)
- SLC7A5 (solute carrier family 7 member 5)
- PROX1 (prospero homeobox 1)
- LSR (lipolysis stimulated lipoprotein receptor)
- FLT3 (fms related receptor tyrosine kinase 3)
- UGT1A6 (UDP glucuronosyltransferase family 1 member A6)
- RARA (retinoic acid receptor alpha)
- PNPT1 (polyribonucleotide nucleotidyltransferase 1)
- UGT1A1 (UDP glucuronosyltransferase family 1 member A1)
- HNF1B (HNF1 homeobox B)
- NKX2-8 (NK2 homeobox 8)
- BAAT (bile acid-CoA:amino acid N-acyltransferase)
- TAT (tyrosine aminotransferase)
- CA3 (carbonic anhydrase 3)
- ARID5B (AT-rich interaction domain 5B)
- VTN (vitronectin)
- ALDH1A2 (aldehyde dehydrogenase 1 family member A2)
- CEBPG (CCAAT enhancer binding protein gamma)
- CITED2 (Cbp/p300 interacting transactivator with ED-rich tail 2)
- PCSK9 (proprotein convertase subtilisin/kexin type 9)
- UGT1A8 (UDP glucuronosyltransferase family 1 member A8)
- FOXH1 (forkhead box H1)
- NIPBL (NIPBL cohesin loading factor)
- UPB1 (beta-ureidopropionase 1)
- ACAT1 (acetyl-CoA acetyltransferase 1)
- E2F7 (E2F transcription factor 7)
- UGT1A4 (UDP glucuronosyltransferase family 1 member A4)
- PTCH1 (patched 1)
- CSNK2A2 (casein kinase 2 alpha 2)
- PROX2 (prospero homeobox 2)
- SERPINA10 (serpin family A member 10)
- PRMT5 (protein arginine methyltransferase 5)
- CDK5RAP3 (CDK5 regulatory subunit associated protein 3)
- IL10 (interleukin 10)
- CCDC40 (coiled-coil domain 40 molecular ruler complex subunit)
- CPT1A (carnitine palmitoyltransferase 1A)
- HNF1A (HNF1 homeobox A)
- CYP1A1 (cytochrome P450 family 1 subfamily A member 1)
- ZIC3 (Zic family zinc finger 3)
- GLI1 (GLI family zinc finger 1)
- ITGA2 (integrin subunit alpha 2)
- TGFBR3 (transforming growth factor beta receptor 3)
- TNF (tumor necrosis factor)
- OTC (ornithine transcarbamylase)
- UGT1A7 (UDP glucuronosyltransferase family 1 member A7)
- NF1 (neurofibromin 1)
- CCDC39 (coiled-coil domain 39 molecular ruler complex subunit)
- GSTK1 (glutathione S-transferase kappa 1)
- IGF2R (insulin like growth factor 2 receptor)
- NPHP3 (nephrocystin 3)
- CCND1 (cyclin D1)
- MPST (mercaptopyruvate sulfurtransferase)
- GUCD1 (guanylyl cyclase domain containing 1)
- DUT (deoxyuridine triphosphatase)
- HNRNPD (heterogeneous nuclear ribonucleoprotein D)
- UGT1A5 (UDP glucuronosyltransferase family 1 member A5)
- SRD5A1 (steroid 5 alpha-reductase 1)
- DNAAF1 (dynein axonemal assembly factor 1)
- MESP1 (mesoderm posterior bHLH transcription factor 1)
- GFER (growth factor, augmenter of liver regeneration)
- CAD (carbamoyl-phosphate synthetase 2, aspartate transcarbamylase, and dihydroorotase)
- UGT1A9 (UDP glucuronosyltransferase family 1 member A9)
- AURKA (aurora kinase A)
- UGT1A3 (UDP glucuronosyltransferase family 1 member A3)
- SLC22A4 (solute carrier family 22 member 4)
- ASS1 (argininosuccinate synthase 1)
- E2F8 (E2F transcription factor 8)
- CLDN1 (claudin 1)
- XBP1 (X-box binding protein 1)
- PHF2 (PHD finger protein 2)
- CEBPA (CCAAT enhancer binding protein alpha)
- KRAS (KRas proto-oncogene, GTPase)
- PRKCSH (PRKCSH beta subunit of glucosidase II)
- RELA (RELA proto-oncogene, NF-kB subunit)

Gene list: GOBP_HEPATICOBILIARY_SYSTEM_DEVELOPMENT
hepaticobiliary system development
Exact source: GO:0061008
